Organism: Caenorhabditis elegans
Source: Gene Ontology annotations
Aspect: molecular function
Evidence codes: IBA biological aspect of ancestor; IDA direct assay; IEA electronic annotation; ISS sequence or structural similarity

Genes annotated directly (2):
- nuaf-7 (Protein arginine methyltransferase NDUFAF7 homolog, mitochondrial): enables, IEA; ISS; IBA
- prmt-5 (Protein arginine N-methyltransferase 5): enables, IDA PMID:21531333; IDA PMID:22143770; IDA PMID:23866019; IEA

GO term: protein-arginine omega-N symmetric methyltransferase activity
Catalysis of the addition of a second methyl group to methylated peptidyl-arginine. Methylation is on the terminal nitrogen (omega nitrogen) residue that is not already methylated, resulting in symmetrical peptidyl-N(omega),N'(omega)-dimethyled arginine residues.
Identifier: GO:0035243
Synonyms: protein arginine omega-N symmetric methylase activity; protein arginine omega-N symmetric methyltransferase activity
Parent terms: is a protein-arginine N-methyltransferase activity
